# striated muscle cell development

Organism: Danio rerio
Source: Gene Ontology annotations
Aspect: biological process
Evidence codes: IEA electronic annotation; IGI genetic interaction; IMP mutant phenotype

The process whose specific outcome is the progression of a striated muscle cell over time, from its formation to the mature structure. Striated muscle cells contain fibers that are divided by transverse bands into striations, and cardiac and skeletal muscle are types of striated muscle.

Genes annotated directly (11):
- ihhb (Indian hedgehog signaling molecule b): acts upstream of or within, IGI with ZFIN:ZDB-GENO-980202-1526 PMID:11428131 | involved in, IEA
- lmod1a (leiomodin 1a (smooth muscle)): involved in, IEA
- lmod2a (leiomodin 2 (cardiac) a): involved in, IEA
- lmod3 (leiomodin 3 (fetal)): involved in, IEA
- myod1 (myogenic differentiation 1): acts upstream of or within, IGI with ZFIN:ZDB-MRPHLNO-071022-8, ZFIN:ZDB-MRPHLNO-071022-9 PMID:17517144
- shha (sonic hedgehog signaling molecule a): acts upstream of or within, IMP PMID:11428131 | involved in, IEA
- shhb (sonic hedgehog signaling molecule b): acts upstream of or within, IGI with ZFIN:ZDB-GENO-980202-1526 PMID:11428131 | involved in, IEA
- smo (smoothened, frizzled class receptor): acts upstream of or within, IMP PMID:10769242
- tcf3a (transcription factor 3a): acts upstream of or within, IMP PMID:17517144
- unc45b (unc-45 myosin chaperone B): acts upstream of or within, IMP PMID:31644553
- vangl2 (VANGL planar cell polarity protein 2): acts upstream of or within, IGI with ZFIN:ZDB-GENO-070906-2 PMID:17849437; IMP PMID:17849437

Further genes annotated to more specific terms (116):
- ache (acetylcholinesterase (Yt blood group))
- actn2b (actinin, alpha 2b)
- adprhl1 (ADP-ribosylhydrolase like 1)
- adss1 (adenylosuccinate synthase 1)
- alpk2 (alpha kinase 2)
- alpk3b (alpha kinase 3b)
- ambra1a (autophagy and beclin 1 regulator 1a)
- ambra1b (autophagy and beclin 1 regulator 1b)
- b4galt7 (beta-1,4-galactosyltransferase 7)
- cbfb (core-binding factor subunit beta)
- ccdc78 (coiled-coil domain containing 78)
- chrna1 (cholinergic receptor nicotinic alpha 1 subunit)
- cmlc1 (cardiac myosin light chain-1)
- col6a1 (collagen, type VI, alpha 1)
- cryabb (crystallin, alpha B, b)
- csrp3 (cysteine and glycine rich protein 3)
- cyp26a1 (cytochrome P450 family 26 subfamily A member 1)
- desma (desmin a)
- dnajb6b (DnaJ heat shock protein family (Hsp40) member B6b)
- dok7b (docking protein 7b)
- fhod3a (formin homology 2 domain containing 3a)
- fhod3b (formin homology 2 domain containing 3b)
- flii (FLII actin remodeling protein)
- fut8a (fucosyltransferase 8a (alpha (1,6) fucosyltransferase))
- gdf6a (growth differentiation factor 6a)
- gjd6 (gap junction protein delta 6)
- gne (glucosamine (UDP-N-acetyl)-2-epimerase/N-acetylmannosamine kinase)
- hmcn1 (hemicentin 1)
- hs3st1l1 (heparan sulfate (glucosamine) 3-O-sulfotransferase 1-like1)
- icam3 (intercellular adhesion molecule 3)
- inpp5ka (inositol polyphosphate-5-phosphatase Ka)
- inpp5kb (inositol polyphosphate-5-phosphatase Kb)
- isl1a (ISL LIM homeobox 1a)
- klf1 (KLF transcription factor 1)
- klhl40a (kelch like family member 40a)
- klhl40b (kelch like family member 40b)
- klhl41a (kelch like family member 41a)
- klhl41b (kelch like family member 41b)
- lmod2b (leiomodin 2 (cardiac) b)
- lrrc39 (leucine rich repeat containing 39)
- mef2aa (myocyte enhancer factor 2aa)
- mef2ca (myocyte enhancer factor 2ca)
- mef2cb (myocyte enhancer factor 2cb)
- megf10 (multiple EGF-like-domains 10)
- mtm1 (myotubularin 1)
- mtmr12 (myotubularin related protein 12)
- mybpc1 (myosin binding protein C1)
- mybpc2a (myosin binding protein Ca)
- mybpc2b (myosin binding protein Cb)
- mybpha (myosin binding protein Ha)
- myh7 (myosin heavy chain 7)
- mylk3 (myosin light chain kinase 3)
- mylk5 (myosin, light chain kinase 5)
- mylka (myosin, light chain kinase a)
- myo18aa (myosin XVIIIAa)
- myo18b (myosin XVIIIB)
- myo9ab (myosin IXAb)
- myom1a (myomesin 1a (skelemin))
- myom1b (myomesin 1b)
- myom2a (myomesin 2a)
- myom3 (myomesin 3)
- myorg (myogenesis regulating glycosidase)
- myot (myotilin)
- myoz1b (myozenin 1b)
- naca (nascent polypeptide associated complex subunit alpha)
- neb (nebulin)
- nexn (nexilin (F actin binding protein))
- nfixa (nuclear factor I/Xa)
- nphs1 (NPHS1 adhesion molecule, nephrin)
- nr2f2 (nuclear receptor subfamily 2, group F, member 2)
- nrap (nebulin-related anchoring protein)
- obscna (obscurin, cytoskeletal calmodulin and titin-interacting RhoGEF a)
- ogg1 (8-oxoguanine DNA glycosylase)
- opa1 (OPA1 mitochondrial dynamin like GTPase)
- orai1b (ORAI calcium release-activated calcium modulator 1b)
- pbx2 (pre-B-cell leukemia homeobox 2)
- pgm5 (phosphoglucomutase 5)
- plecb (plectin b)
- popdc1 (popeye domain cAMP effector 1)
- ppp2r3a (protein phosphatase 2, regulatory subunit B'', alpha)
- prox1a (prospero homeobox 1a)
- pygmb (phosphorylase, glycogen, muscle b)
- qki2 (QKI, KH domain containing, RNA binding 2)
- qkia (QKI, KH domain containing, RNA binding a)
- qkib (QKI, KH domain containing, RNA binding b)
- rbfox1l (RNA binding fox-1 homolog 1, like)
- rbfox2 (RNA binding fox-1 homolog 2)
- ripor2 (RHO family interacting cell polarization regulator 2)
- ryr1a (ryanodine receptor 1a (skeletal))
- ryr3 (ryanodine receptor 3)
- scube3 (signal peptide, CUB domain, EGF-like 3)
- selenon (selenoprotein N)
- septin15 (septin 15)
- si:ch211-117c19.1 (si:ch211-117c19.1)
- sil1 (SIL1 nucleotide exchange factor)
- six1a (SIX homeobox 1a)
- six1b (SIX homeobox 1b)
- six9 (SIX homeobox 9)
- smpx (small muscle protein X-linked)
- smyd1a (SET and MYND domain containing 1a)
- spast (spastin)
- spry4 (sprouty homolog 4 (Drosophila))
- srpk3 (SRSF protein kinase 3)
- styxl2 (serine/threonine/tyrosine interacting like 2)
- tango2 (transport and golgi organization 2 homolog (Drosophila))
- tars2 (threonyl-tRNA synthetase 2, mitochondrial)
- tcap (titin-cap (telethonin))
- tln1 (talin 1)
- tmem182a (transmembrane protein 182a)
- tnni2a.4 (troponin I type 2a (skeletal, fast), tandem duplicate 4)
- tnnt3a (troponin T type 3a (skeletal, fast))
- tnnt3b (troponin T type 3b (skeletal, fast))
- tpm3 (tropomyosin 3)
- ttn.1 (titin, tandem duplicate 1)
- vcp (valosin containing protein)
- zgc:112052 (zgc:112052)

Identifier: GO:0055002
Parent terms: is a muscle cell development; part of striated muscle cell differentiation
Child terms with annotated genes: myotube cell development (51); myofibril assembly (66); cardiac muscle cell development (32)
